Effects of MFN2 mutation
Homo sapiens, Harmonizome dataset WikiPathways Pathways 2024

Link: https://www.wikipathways.org/pathways/WP5443.html
Set type: pathway
Association: protein-pathway associations from curated pathways
Measurement: association by literature curation

Genes (24):
ATAT1, BAX, CASP3, CASP8, DCTN1, DYNC1H1, DYNC1I1, DYNC1LI2, DYNC2H1, DYNC2I1, DYNC2I2, KIF1B, MAP2, MFN2, RAB3A, RAB3B, RAB7A, RABAC1, RHOT1, SNCA, SYPL1, TP53, TRAK1, TUBB3
